Organism: Canis lupus familiaris
Source: Gene Ontology annotations
Aspect: biological process
Evidence codes: IEA electronic annotation

Genes annotated directly: involved in, IEA (4):
- NOG (noggin)
- S1PR1 (sphingosine-1-phosphate receptor 1)
- BMP7 (bone morphogenetic protein 7)
- NOTCH1 (notch receptor 1)

Further genes annotated to more specific terms (10):
ADGRG6, BMP10, BMPR1A, DLL4, ENG, FHL2, FOXH1, HEY2, MED1, TGFB2

GO term: heart trabecula morphogenesis
The process of shaping a trabecula in the heart. A trabecula is a small, often microscopic, tissue element in the form of a small beam, strut or rod, which generally has a mechanical function. Trabecula are usually but not necessarily, composed of dense collagenous tissue.
Identifier: GO:0061384
Parent terms: is a trabecula morphogenesis
Child terms with annotated genes: ventricular trabecula myocardium morphogenesis (7); heart trabecula formation (4)
